HESX1
Homo sapiens, Harmonizome dataset JASPAR Predicted Human Transcription Factor Targets 2025

HESX homeobox 1. This gene encodes a conserved homeobox protein that is a transcriptional repressor in the developing forebrain and pituitary gland. Mutations in this gene are associated with septooptic dysplasia, HESX1-related growth hormone deficiency, and combined pituitary hormone deficiency. [provided by RefSeq, Jul 2008] (NCBI Entrez Gene Database, 8820)

Link: https://ncbi.nlm.nih.gov/gene/8820
Set type: transcription factor
Association: target gene-transcription factor associations predicted using known transcription factor binding site motifs
Measurement: association by computational motif search

Genes (2500):
AKAP17A, H4C15, FABP9, H3C7, COPS2, GMNC, OR8H2, PRR20E, LIPI, API5, PTPRQ, BUB1B-PAK6, DDI2, SLCO1B1, FCER1A, TMPRSS15, ITGA10, TTC39C, OR4K5, FGF12, FCRLB, OR8U1, CST8, TAAR8, CLEC7A,
COL28A1, NPVF, GLYAT, DEFB114, KDM4F, DMAC1, OR2L13, OR4M2B, KLHL41, GUCY2D, EMB, TRIM22, OR10K1, OR2L2, GRID2, OR4C15, CTNNB1, MALRD1, MFN1, TRPA1, OR6F1, AKR1C1, ANKFN1, OR5A2, GOLGA8B,
OR5T1, DSCAM, CUBN, ALG10B, PSMA4, OR5AL1, PP2D1, GSTA5, DOT1L, DHRS9, CPA5, FYCO1, KRT24, SLCO1B3, GOLGA8N, MRPL48, ETFRF1, GPR141, CRB1, GALNTL6, FGL1, A1CF, SULT1B1, TUSC3, CD163,
ZRANB1, SSU72L6, OR4L1, RFPL4AL1, SPRYD4, RFPL4A, ZFAND2B, OR4F17, WDR76, OR4K17, ARHGEF7, ERI1, CRYBG1, H2AC11, EPYC, OR4N5, OR2G3, PMEL, TDRD15, OR4Q2, OR5V1, FABP2, OR5L1, PDE8B, KLB,
SLC38A1, ST6GALNAC5, PCDHB6, FIG4, DAND5, SSU72L3, CCDC172, SGCG, NAALAD2, MIURF, MYOM1, DRD3, LGALS8, PCDHB7, EPGN, OR10G3, EIF4G1, LMO3, EFCAB3, MRPS35, CPA4, OPN1MW3, PCDHA5, LPAR4, MEF2C,
OR2L5, ASB11, DNAI7, UBE2E3, PFDN4, MYRFL, ASCL3, OR1Q1, PRKG1, OR4P4, TPBG, ZNF664, GULP1, PITRM1, OR4K14, TRPM8, GMNN, APOOL, SMARCAD1, TRIM64, MS4A1, CNTNAP2, MAPRE2, ZMPSTE24, RRAGB,
MFAP1, PMF1-BGLAP, OR2J3, CLCA1, ALDH8A1, RAD54L, P2RY12, KLF7, ABCA10, LARP1B, H2BC4, IL18, HTATIP2, ARHGEF9, SHROOM3, MARCKS, ZBTB8A, PLGLB2, GABRG2, LURAP1L, HRNR, CSNK2A2IP, SPTA1, OR2L3, TPX2,
KCNJ2, OR4K1, LIPK, LYRM7, MYH1, CMKLR2, DEFB130B, SSU72L5, TRIM49C, COL4A6, COL4A5, GOLGA8T, GOLGA8H, GOLGA8J, TAAR9, OR8H3, RNASE9, SLC5A12, CLEC17A, L3MBTL1, IL15, OR2AP1, GPA33, TRAFD1, CD200R1L,
CLDN12, DEFB130A, ABCB1, OR9I1, TMPRSS11F, ALDH3B2, KLRC4-KLRK1, MOG, PBX1, ANKEF1, SLC22A1, STATH, INPP4A, ZNF410, WDR17, PRAMEF9, MEP1A, MAP3K19, HTR2B, OR4M1, PGAP1, PRPF38B, TRIM6-TRIM34, ALMS1, EVA1A,
ADAM20, MMP10, TRIM13, OR10AG1, KLHDC2, CRNKL1, CLEC2D, OR8I2, CD300E, STAM, VSIG2, MINDY2, GPHRA, GFRAL, ASPN, TNKS, PTP4A1, POLR1A, ARSG, GTF2IRD1, CFAP161, F13B, UGT2B15, PNKD, ST8SIA5,
MCU, SCHIP1, ATXN7L3B, RPN2, XIRP2, OR5D16, OR8H1, ZKSCAN3, DEFB113, MED17, ARHGEF33, OR10H4, HAO2, OLR1, OR5AC2, COG6, POP5, PHF11, PLSCR5, PRR23D2, BPIFA3, CD86, NPIPB5, PAICS, GPR22,
QTRT1, RHNO1, VTA1, TMEM106C, CFAP299, NUBPL, HEY2, IFNAR1, VPS72, PDK4, HTR3E, EIF3F, MAGED4, DDX3Y, DSG1, KNL1, OR4A47, IQCJ, ABCB5, VAPB, SPRY1, STARD3NL, UNCX, GJE1, ZNF536,
METTL2B, OR4C6, OR10K2, FAM240A, FANCC, SLC15A5, CPNE2, NIPSNAP3A, FAABTP, RIPOR1, DCT, PBLD, OR5AN1, PHEX, CFH, OR5D18, ACSM1, TNFAIP6, OR2B6, OR4K15, ADAM32, OR2L8, GSTO1, JCHAIN, OR6C3,
TEK, CEP135, SYNGAP1, JHY, ARTN, MGA, OR5T3, METTL2A, HTN3, STRADB, MACC1, REPIN1, OR10A7, FAM24A, TRPS1, NEO1, MYH15, SUGCT, SLC38A9, TSPAN33, IFNG, POLR1B, GYS2, ADH6, SERF1A,
SERF1B, SRI, MRNIP, PPFIBP1, TSPAN19, OR14J1, DLX1, OR6Y1, ENTHD1, SLC9A4, MIPEP, PCDHA10, MPV17L, HECA, FAM47E-STBD1, ASB4, FMO4, CAPN7, RBM33-DT, CD200R1, FNDC7, SLC35F3, ZNF766, CYB5R2, SAMD9,
TMEM52B, FGF7, XCL1, FOXR1, MITF, ZNF177, KLRF1, SCPPPQ1, KCNJ16, DAOA, KRTAP3-3, GNE, MLIP, OR10R2, BTNL2, TMPO, MYL2, STK31, OR1L1, OR1L3, FMN2, CA1, PCDHB8, CTR9, ABCA8,
PLG, PLAAT3, HFE, GABRR3, OR5D13, SPINK8, FAM177B, UGT2B10, CLRN1, KLHL4, CTLA4, ARHGAP24, RPA3, OR14K1, NUTM2G, UBR3, USH2A, TTPAL, STAP1, BMP4, CPB2, KRT20, OR52H1, FPR1, RB1CC1,
TRMT11, OR52E5, CXCL10, CPHXL2, GARIN1B, PPP1R2C, REDIC1, ATXN3L, SLC14A2, OR4C45, OR4S2, FRMD4A, HSPA2, KRTAP4-9, LOC100996750, TAS2R3, PPIG, BMPER, MUC15, ANKUB1, CEACAM21, NEUROD6, EIF4EBP2, GIMD1, SEC24C,
POSTN, KLRC1, SNRPN, OR5H6, PYROXD1, CSN1S1, DORIP1, SMU1, CDKN3, SPATA31E1, GLMN, PRR27, MYL7, ICOS, FOLR2, CCZ1B, CASP10, KRTAP6-2, OPN3, OSTN, IMPG1, MTR, ITGBL1, PCDHGB7, DEFB112,
FBN2, TCEAL2, GYPE, MLPH, TMEM178A, OR13D1, ZNF658, FGB, SPZ1, MTMR14, PCDHGC3, OPRM1, ADIPOR2, CTSC, PLA1A, DNAJC12, ERICH2, GNG5, COX10, OR2A2, AMY2B, THG1L, IQCF3, MACIR, LRRC9,
CDC23, MAP4K5, PFKFB2, CSNK2A3, CRIPT, CXCL9, DYNAP, MS4A5, DYNLT5, KRTAP1-3, OR2AK2, CCDC175, CD83, TAF1D, RCBTB2, DPP10, SPARCL1, CNOT2, LOC101928965, IBSP, ZNF789, OCRL, OMD, PPP1R3A, TRIM49D2,
NPIPA5, PKN2, HEPH, RDH12, ENPEP, GJA9, OR6C6, ITFG1, ABCA9, OPRPN, OR2T33, MS4A2, ZSCAN4, SMCO3, SNTG1, OR1L4, OTUD6B, AKR1C4, THUMPD2, RPSA2, NOTCH2, DBR1, GPR52, NHLRC2, ALDH1A1,
SGK3, CCL25, ANKRD33, SLC3A1, CREBL2, SUPT6H, IFNA1, STIL, WDPCP, EEF1AKMT4-ECE2, BPNT1, NCR1, HSD17B6, SLC28A2, TOM1, C8A, SH3BGRL, OR56B1, GPRC5D, HMGN5, OR5K4, LIPH, TATDN2, FGF13, CLEC3A,
ANXA10, IL2, ABCG1, HEPACAM2, PTPRU, GLYATL3, TTC36, RNASEL, OTOL1, EVI5, CR1, ARHGEF10L, OCLN, BRD3OS, GNG11, GABRA1, ASB14, CACNG8, ETNK1, TRIP4, TRAPPC3L, PCLAF, OR51F2, CRK, AMBN,
CEBPZOS, RMDN3, ADGRL2, ARL9, OR2W1, OR5K2, LRGUK, LYRM9, CCDC169-SOHLH2, FPGT-TNNI3K, PCNX4, OR56B2, H2BN1, ZNF546, HGD, BTN3A3, OR2A1, ANO5, BMP10, INTS6L, GOLGA8Q, OR8J3, C8B, MSR1, FBXO45,
EHF, BLID, MPZL3, CDC42SE2, OR8K1, OR5I1, SMTN, NMUR2, LUZP2, CPLX4, OR8S1, ERC2, MRO, UQCRHL, ZNF107, NME9, CRISP2, OR11H7, PDE6H, KLRC2, PGC, OPN5, PCDHGC4, MYPN, NEBL,
NKAPD1, ZNF519, COPS3, NPFFR2, ERMN, SLITRK5, AGPAT5, GNG12, ACTL7A, TMPRSS11D, IDO2, PABPC5, SCO1, SULT1E1, LRRN3, CCDC152, OR5L2, FRMPD4, LRRIQ1, YY2, GFRA1, DUXB, SCYL2, ZNF124, CDKL4,
TMEM225B, NDEL1, KIF2B, NKAPL, ZMAT4, DTHD1, ZPBP, GFM1, ABCB7, CTXN3, HPSE2, MPZL1, OTX2, MEI1, NCOR1, PCDHB2, OR2A14, OR2T1, POU2AF2, H2AC4, CRIPTO3, OR8G3, PLA2G5, GDAP1, CDH19,
ARMCX1, RFC3, CHAF1A, GNAT3, PPT2, UPRT, SRSF8, UGT2B28, TOX4, TTR, TASL, LNC-LBCS, KRTAP21-1, SLC35A1, VPS13A, SLC18A1, SERPINB8, CKMT1A, CKMT1B, DCPS, BBOX1, PMAIP1, SSB, SLC31A2, CCL15,
KCTD20, RBMXL2, RPA4, MBOAT4, HTR2A, PXT1, SULT1C4, JMY, OR10G9, CSTF3, PRC1, DKK2, PLS3, PCDHGA11, MPP2, GORASP2, ATP2A2, OR2G6, C1S, TTLL3, ZNF559, KCNMB3, ATG10, EPC1, MRPL54,
PPP1R11, SEC23B, DMGDH, DUXA, CDH6, NYAP2, SOX4, NUSAP1, PCDHA6, DDX60L, RAB11A, CBLN2, HOXC4, OR4F6, CDK1, IL9, CTNNBL1, F8, OR8G1, ZNF445, GCG, MGAT4A, PIP5K1A, ARID1B, HAO1,
SHLD2, H2BC3, H3C13, ANKRD42-DT, SPMIP7, CTSS, GPR65, ANTXRL, OR4K13, CCDC179, OLFML3, ZNF248, OR2M5, KLHL8, KRTAP19-3, SH2D3C, ADGRF4, GCM1, GALNT3, MRGPRX3, KRTAP4-8, ABRACL, DHX30, CACYBP, GLIS3,
GNAO1, GUCY2F, TCAF1, FETUB, KRT28, KRT26, AKAP6, BCAP29, PCDHA3, INO80B, MSGN1, CINP, CWC22, PROP1, NECTIN3, SELENOI, CCDC190, POLR3B, HTR4, PCDHGA12, SDC2, TAS2R16, VIM, NPIPB7, SPC25,
TRIM49B, TMEM165, SPATA13, OR8B3, TCERG1, TSLIG3B, GLRB, TEX15, APBB1IP, RPL4, NANS, OR2T11, MANBAL, FOXO4, OR10G7, OR10G8, PPP1R12B, ALG13, ZBBX, STEAP2, TAX1BP1, DDX27, GTPBP1, WWTR1, ASMT,
TBX19, LCE1F, TAS2R9, CXCL11, MORF4L2, GHRHR, RNF180, GRAMD2B, RXYLT1, HJV, SMIM30, GGA1, SORBS2, ACSS3, HLA-DOB, PCDHGA7, MAB21L2, OR2M3, PRKG2, NR2F2, RNASE7, MC2R, ZNF879, TAS2R10, COLEC10,
MBNL1, MS4A6E, PCDHB14, ARID2, S100G, OR2D3, OR1C1, CYLC2, CATSPERB, MTFP1, TMEM126A, MYH4, UBN2, CFAP300, HLA-B, ZBED1, UQCRH, DEFB128, ZNF235, DHDH, IMMP1L, DMXL1, ZSCAN30, FMO3, PLN,
ASDURF, CHMP1B, SYAP1, PTRH2, OR8B12, SUPT20HL1, SPTBN2, APBA2, SSUH2, FAN1, GALNT1, WDR26, RNF7, GNRH1, ZSCAN26, CA3, ANKRD12, OR10A2, FAM177A1, USP25, PGBD1, CFHR1, SAP18, CCDC144A, OR2A25,
TUBA3D, HAPLN1, RANBP2, CCR1, KRTAP6-1, DDX18, RBMS3, GPM6A, L3MBTL3, ACSL3, AMY1A, TOP6BL, BRIP1, NLGN3, HLA-G, EFCAB10, PNLIP, GATAD1, TMEM169, IL1A, VWA3B, TFG, NAP1L5, NBR1, RHAG,
LRRC39, LPL, CEP44, ZNF268, CRYGC, MSANTD3-TMEFF1, GPR21, KCNJ8, LARS2, NBEA, PPARGC1A, AGTR1, CFHR5, FAM153A, RBM34, VIT, RHOBTB3, DLC1, GATA4, OR5M1, FYB1, DOP1A, TAF11L11, PLPPR2, IL21,
RD3L, LYZ, FGA, RESP18, BDH1, KRTAP9-8, MAF1, SAA4, THBS2, PNLIPRP3, APH1B, CCN6, ZSCAN5C, PEX39, CRYBA1, TRIM61, DMRTB1, OR52N4, PRAMEF7, CFAP126, PAGE5, ZIM3, PCDHA11, TMEM209, IL20RB,
POU1F1, TBC1D13, PCDHGB2, TECRL, ZNF211, IL36RN, SNRNP48, ZNF738, TMEM156, PM20D1, SMG8, PGM5, SH3YL1, IL17F, KRTAP13-4, TMEM167B, CFAP54, KCNU1, MYL1, THSD1, ADH5, CDK10, CRYGS, PLAG1, ZNF554,
PRAMEF26, LY6G6F, FSD2, IMP4, SLC30A6, ARHGAP33, DSG4, ASB15, AGTR2, IPO11, OR6C2, OR6C4, PIK3CG, JAGN1, SP140, SUMO4, PCCB, ZNF729, TRIM39, OTUD3, VN1R5, GPR34, POLG2, OR10H2, BORCS7,
VPS35L, ITGAM, IFT88, TMC5, SERPINB4, TRIM51, IFT43, LRRC37A2, SMIM18, RIPPLY2, LRRK2, HELT, WDR3, OAZ3, CXCR4, MAT2B, KERA, CCL23, CCDC54, OR2T10, HSPB3, SCGB2A2, POT1, GEMIN2, SPINT4,
AMELX, MYO1A, OR51T1, LRRC69, VPS26A, CACNA1A, FDX1, FGL2, TXNDC9, IAH1, LDHB, TMPRSS11A, TAS2R7, OR5H1, SNX24, CCR6, IL5, TFEC, ZCCHC13, TPTE, OR6K6, RGS20, RBM46, TNPO1, ZNF681,
CNGA3, VSIG1, BCO2, RPL23, PRRC2C, C3AR1, PHF24, NAXE, TRIM51G, IHO1, CCDC192, NICOL1, TEX50, CDH26, CTAGE8, CLEC4A, HOOK3, EBLN2, RFPL1, SEH1L, AGR2, UFM1, ATL1, LRRC3B, ST8SIA2,
CYP4A22, ATF7, B3GALT5, ATP1B3, WDTC1, PCDHA7, ESR2, ZNF254, OSTC, GAPT, MYH2, MYH8, SEPTIN14, ITPRID2, KDSR-DT, LALBA, KIF5A, DAG1, RBM14-RBM4, BCL2L15, HNRNPM, AQP4, HLA-E, SMOX, LYZL1,
OIT3, ZNF354B, PKN3, OR2AJ1, B3GALT2, UBE2A, APEX1, ASB17, AFM, LCLAT1, FBXL2, RNF10, ZNF589, P2RY8, CHORDC1, CYP3A7-CYP3A51P, RBMX2, SLAMF6, RBM44, LIN28B, COASY, PCMTD2, KGD4, ABCC11, ETAA1,
STAT4, AOPEP, BEX3, GGA2, IFT81, OR8J1, ACTR3B, ADGRD1, BASP1, TPCN1, SNRNP200, TAS2R20, CCDC180, RPS23, AMOTL1, CLRN3, STT3A, TANK, KCNJ13, CD302, CDC14A, GPR174, DEFB126, R3HDM1, NLRX1,
TECTA, ABCA6, RAD50, SUMF2, MTX3, OXT, COQ7, WWC1, TRIM39-RPP21, OR4C16, ZNF37A, MCCC2, PCDHB9, SRFBP1, NPM1, ZNF491, MEI4, CADPS, PSMA6, NDUFS4, SLC25A15, MAGEB3, TNFRSF19, CCDC91, ASIC2,
HTR3C, THBS4, RBL2, ZNF76, OOSP4B, DRC10, LDLRAD2, SPAST, ACSM3, KRTAP9-4, KRTAP9-6, MARVELD2, KANSL3, TRAT1, RITA1, NT5C1B-RDH14, LUC7L2, FILIP1L, KIRREL3, RNF17, FER1L5, IDO1, C1QTNF7, OOSP2, FBXO28,
PAPOLA, OR2T4, ETDB, DEFB131A, CSTA, DCLRE1A, VEPH1, SPINK4, OR5P3, CPAMD8, UBTFL1, OR51E2, OR51C1, TYRP1, MGAM2, OR7A10, AKR1E2, THSD7A, ABLIM1, SEC14L3, VWA2, KIF6, KIF7, MPV17L2, BMX,
OR4D10, FER, ANGPTL1, MYRIP, OVCH2, KCNIP1, FCRL5, EQTN, COL4A2, SRSF3, TIPARP, RTCA, RBBP5, PCDHA4, OR2J1, OR51B4, H2BC11, COL14A1, SFTA2, CDC42EP3, OR7A5, DCD, MAPK6, VHL, TSPAN32,
PAQR3, SLITRK4, CLCA4, SULT1C3, THEM4, BPIFC, DBF4B, OR9K2, CTIF, DSPP, CENPF, DEFB105B, RASSF6, ADH7, CYLD, OR10A4, AMTN, KRT23, RXFP2, EDA, OR7C1, NUBP2, ING4, CNOT10, ZNF267,
MCM3AP, ABCC10, CLDN17, MSL3B, OR5D3, ITGAV, ZFHX4, UBA3, CHCHD2, NDNF, CLPSL1, MSRB3, C6orf89, PCGF6, CR2, NDUFA8, GRIA1, SLC25A46, NBPF19, VANGL2, GOLGA1, DNM3, CRYAB, GJA8, PEX7,
OR7C2, SAMD9L, FOXC2, RAB6C, DEFA5, ALKBH8, THOP1, ATAD2, CST9, EXTL1, SYN1, RAP1A, MXD1, PTPN2, NXF3, HIGD1C, HOXB2, CYBRD1, RNF138, ZNF155, SLC2A14, CXCL6, HADHB, N4BP1, MIMS2,
TMEM212, ZNF852, COX7B, IFT27, C1QTNF1, TSPAN4, DGCR6L, RPL21, ATG5, XAGE1A, MARCHF10, PRKAR2B, OR52N1, SIGLEC16, RUSC2, PRAMEF14, MALT1, UHMK1, PODXL, ZNF727, PPDPFL, CHMP7, KLHL12, FSD1L, ALDH1B1,
ERG, CTSH, ROCK2, PLCL2, SERPINI2, DMRTA1, KLK10, TGFB1I1, CAPZA2, TEKT3, TMEM139, TECPR2, HSD17B2, PFKM, CDH10, TMEM202, SLC6A14, JAK2, DYNC2LI1, HSD17B12, ZNF541, ACRV1, TBPL1, FEZF2, ZFP69B,
ZNF479, TYRO3, MAEA, CYP2C19, MRFAP1L1, RPRD1A, GALNT15, FAM171B, IL17B, CEP41, CDKAL1, OR14I1, OR4X1, DEFB105A, THEMIS, RNF32, MPZ, CD69, OR51L1, OR52B6, ATF3, SENP5, BRMS1L, SDCBP, PBOV1,
NPSR1, EDEM1, NME5, CRISP3, SLMAP, BTK, OR8A1, SOX7, PIGT, ZNF92, RPL36A, ZNF175, ZNF433, OR4N4, PRB3, PCDHB13, PCDHB11, PCDHB16, CDC37L1, UQCC3, ZNF775, TMEM9, SEMA3C, SLC11A2, CREBRF,
ARFIP1, LRRC70, PHTF2, LGSN, ATP6V1G1, ZNF705B, TMEM260, NOSTRIN, PROX1, CYP2C8, SPRR2A, FRG2C, TMLHE, ZC3HAV1, SUCLG1, GARIN1A, NUDT4B, NPIPB12, CCDC194, DEFB109B, OR4N4C, SYT1, UTY, CDH20, BLOC1S6,
OR4D2, CHRNA5, IL33R, SPATA7, TOMM40, FDCSP, KRTAP21-3, ABCA13, SREK1IP1, ANGPTL3, DCLRE1B, IL18R1, MYO16, BHMT2, MMP26, SEC24D, CXCL5, TM4SF4, BACE2, PCDHB3, SPAM1, FMNL1, DEFB103A, SMPDL3A, ATP13A5,
TLE4, PIK3C3, FXYD6-FXYD2, ZNF770, SEMA3A, IMPG2, ANO3, SNU13, FAM234B, PLPPR5, TEX47, FKBP14, CASQ1, GPRC6A, ASXL3, FAM204A, RGS1, FUT2, FERMT3, GSTA1, GSTA2, RBM27, RNF125, RMDN2, RRH,
COX6C, SMR3A, GABRR2, ERCC1, WFDC3, KRT222, DEFB107B, UBQLNL, THADA, RGS18, PAMR1, ZNF2, PALMD, PCDHGB6, DUSP28, CELA2B, ZNF677, OR1B1, CCNJ, FUNDC2, IPO5, MED23, BCAS2, NUP133, OR2AE1,
IFNE, GABRG1, IL33, POLM, SNX12, XPOT, PITX2, SUCO, DHRS2, MPG, CDC73, FAM216B, B3GNT4, SPINK14, RFTN2, ELK4, DNTTIP1, OR5F1, GIMAP2, KIAA0408, HECTD2, PDE7B, CORT, HMSD, BCS1L,
BLK, EYS, DCBLD1, CD163L1, DNASE1L3, CXXC4, OR51A7, IL22RA2, SLC26A3, SCG3, ABCC9, RYR1, ENPP3, LDHD, CFHR3, CFHR4, TAS2R39, RALGPS2, LCMT1, PCDHB15, FIGN, CSDE1, ARHGAP9, MSX2, NPIPB11,
GPR87, NPIPB6, BEST3, POU2F1, LEKR1, PAPOLG, RPS8, IGSF23, ZNF585A, RBL1, CLDN14, TNFRSF11B, PRXL2A, SGF29, ETFBKMT, MARCHF9, GARIN4, CFAP73, HLA-DQB2, EVI2B, HLA-DMB, RAPGEF3, OR13G1, FANCL, AFF3,
OR2M2, BROX, SLC35C1, PCDHGA3, POLR3F, ZNF620, NOX3, LYG2, HDAC1, ATP6V0A1, IFI16, WFDC10A, CD84, ZNF619, ELMOD1, IQCB1, CYP7A1, CXCL8, UBE2V1, DPYD, ERMP1, OR4K2, CABLES1, CASP1, DMAP1,
SLC35G1, UGT1A3, IZUMO3, ABCC2, PCDHB12, CCNG1, ATP12A, ZNF444, EIF4H, H3-3A, FAM240B, PGAP4, NSRP1, TRHR, CFI, MAGT1, CCDC70, KRT34, CYFIP2, AZIN1, SNRPD2, KCTD14, MND1, GTF2H4, OR4D5,
SVOPL, SCNN1D, ANKRD53, ABCB4, MAML2, PRR32, TEX11, RPS26, ZNF735, MAB21L1, MRAP, POLR3G, WFDC6, PDXDC1, NMRAL1, PRKD1, NUP214, OR5H14, BTNL8, OR2M4, EBLN1, GP6, OR56A1, KIR2DS2, CDR2L,
ZSCAN9, HHAT, DUSP21, ODAM, OR6C74, PRP4K, PAQR8, USP17L1, USP17L4, CGGBP1, OR1J2, MMP7, APOL3, LAMP2, KIR2DS4, SLC34A2, OTOGL, ACSM2A, ARL4D, GPD2, CD226, RNASE1, KRTAP5-2, ZNF263, IL2RA,
HLA-DRB3, HLA-DRB1, YIF1B, ZNF157, FABP12, RGPD1, TMEM219, OR13C8, TRIM77, OR4S1, ASB12, SSMEM1, NUDT7, UGT1A1, HOMER2, CD1C, N4BP3, RAB9B, MRPL45, NELL2, OR6C76, STK17B, SACM1L, CCDC117, PDILT,
RAET1E, VPS41, NDUFS5, GPR160, SYNJ2BP-COX16, AMY1C, CLDN6, SUB1, OR4F3, IL4, UBXN8, MYH16, BBS12, FMR1NB, DNAL1, GDF3, SOAT1, GYG1, RAB3C, F11R, ST7L, TMIGD1, CXCL13, PHF14, NTS,
OR6N2, SQOR, RFLNB, OPALIN, HLA-F, INSL4, AGPS, RMND1, DPH7, DCK, DEFA1B, IFNW1, MTX2, LIAS, ABHD12B, PNPO, PCDHGA2, PROCR, CDH12, PLET1, RPL9, AQP9, SLC13A2, DPT, TARS2,
ZFP64, FAM47C, DDX5, MMP2, NDFIP1, UBR2, BAMBI, RPL35A, MMP14, ZC2HC1A, DEFB125, TRIM64C, HOXB5, MS4A6A, KRTAP4-1, TMEM39B, RPH3A, LOC105378220, INTS3, CLCN4, COX16, ALPK2, FABP4, OR2AG1, UNC13C,
ZFY, RALYL, ADAMTS15, PRELP, PLIN5, GNL3, GPR55, RFESD, KLRC3, ZNF322, DNAJC7, FRMD7, NXPE1, DMTF1, FOSL2, ZSWIM8, CD46, FAR2, MRPL3, EEF2K, RNF212B, MNAT1, ATF7IP2, SAA2, ZNF688,
CLVS1, PRDM7, WDR64, USP44, TRIM38, COMMD9, OR2T7, LDB2, PITHD1, TUBGCP4, HAT1, TGIF2, OR6N1, ATP5PB, PPP1R2B, SEPTIN2, NTMT2, CALHM4, OOSP4A, DCPH1, CYP27A1, SH3GLB1, HSPA13, PLSCR2, NR2E3,
GEMIN7, PUM2, GABRG3, GATB, KIF1B, TMEM184C, GRM3, DHRS7, SERP1, GOLGA7, UCK2, IL1RAPL2, PCDHA8, FAH, CHURC1-FNTB, GPR88, RPS6, SELENOT, RPL36AL, LRRC28, TTC23, SORBS3, MEPE, KRT32, SLC35F4,
LHX2, NOBOX, HOXA4, PDP2, RETN, CHCHD7, IFNA21, B4GALNT2, NRP2, AGAP6, TAAR6, IST1, SLCO2B1, PTPN22, PDHX, CHRNA1, CRISPLD1, DDX25, CCL18, FIBIN, SSR3, PAGE2, OXA1L, SCRN3, SLC6A15,
BPIFB3, RNASE12, WDR41, RTBDN, PRAMEF12, RSPH10B2, DAPK1, OGDH, HYLS1, OR2T12, B4GALT3, TAF2, IL12B, OR4D11, ECM2, C5AR1, AGBL3, ST18, KCTD5, FOXB2, OR52I1, LANCL1, OR14A2, ZNF391, JAM3,
RPUSD4, MMADHC, OSBPL10, SMCO1, MAST2, RNASEK, CNDP2, NWD1, RNF133, MYO1B, MID1IP1, CHD7, AFF1, TREML1, HBZ, SIRAL1, LARP4, DPPA4, TRIM48, DTNA, TRDN, DIMT1, MOGAT2, GLRA2, CEP97,
ARHGEF10, SEPSECS, CEPT1, UFC1, ZNF880, FANCD2, GABRA2, HNRNPA1L2, OR6M1, FASTKD4, IL17RD, MSS51, OSBPL9, LMO7, PSMC2, VSTM2A, SLC25A41, PPP1R1C, SEC23A, HEATR3, DYRK1A, CHAMP1, FBXL7, SLC26A2, IYD,
CLEC12B, NR3C1, CSRP3, LY86, TMPRSS11E, ZNF583, SLC22A10, PLCXD3, REG3G, GDA, IFIT1, MAGEB1, PYDC2, RHOBTB2, FNTA, SMARCA4, LRIT3, DEPTOR, SGSM1, TBL1XR1, DTX2, NUP205, CCDC120, CCR2, ZFP2,
POLD2, RGS21, GINS2, KRTAP15-1, ARHGAP15, GPHN, MRPS30, ARL14EPL, LAMA4, UGT2B4, TSPAN6, ZNF608, ATG7, AP1AR, GTF2I, TRNAU1AP, OR2T8, OR2T6, SEMA4B, IFNA17, PARVB, PCDHGA9, EIF2S3B, ACP3, RIPOR2,
GASK1A, H2AC12, H3-7, GUCA1ANB-GUCA1A, LITAFD, CIRSR, PTPN11, SRD5A3, SNAP91, STS, SKA3, SERPINB3, TSPAN15, WDR11, KRT33A, SLC25A38, CLEC1B, RFPL4B, OR8B2, RPAIN, RPTN, SMIM15, SST, PATE4, PCDHGA1,
CCDC22, PROSER1, RPL6, AHR, HSD17B13, KRTAP20-4, LCT, CFAP36, SEMG1, GLYATL2, RAP1B, OR51V1, PHC1, APOH, KRTAP21-2, PLA2G4A, OR4B1, TAF7, PACRGL, TRIM24, SLC24A4, SLC24A1, GLRX, TNRC18, OR10G4,
GSTO2, DIDO1, SS18L2, KLHL20, NLRP4, SLC25A21, LYPD6, ANKRD30B, ADAMTS19, EYA4, SMC4, COMMD3-BMI1, ZNF483, METTL18, MAGOHB, PPP4R4, PRDM1, RAD52, ERC1, PLEKHM3, FOXJ3, NUDT17, TRIM40, GPR183, OR13C5,
GUCY2C, KNSTRN, FAM221A, GYPB, MBD3L5, ZNF800, CABS1, OR10A3, IFI44L, TNFSF15, DEGS1, OSGIN2, BHLHE22, RAB19, NDST4, TSGA13, PRMT6, NANOS1, GNL2, RXFP3, KIAA1586, OR1I1, TREM2, TXLNB, OR11H4,
KRTAP10-11, TMEM141, MBNL2, KBTBD11, ZCWPW2, ECT2L, ISOC1, CUL9, MRPL9, LACTB2, SYK, DTX4, SLAMF7, BARHL1, TMEM41A, RASAL2, ADIG, AIMP1, BHLHE41, SLC25A5, USP43, GK2, YPEL2, USP7, RADX,
TRMO, SLF1, PLAAT1, ECRG4, FBXW10B, OR52P1, ARK2C, SPATA31F3, CCDC178, ELP4, EFCAB11, HOXA2, CLEC9A, SMIM17, FBXO40, TDP1, NOX4, CTAGE15, UBAP1L, KRTAP6-3, GALNT12, AGPAT4, OR4E1, PTCD3, MROH2B,
CHGA, FOXR2, FREM2, NF2, THAP5, YOD1, CD1E, LRRTM3, STYK1, TLR1, TLR6, MYOT, ZNF862, PNPLA8, KHDC1L, RANGRF, CYLC1, TMPRSS3, WASHC4, ZNG1F, LY6S-AS1, SLC60A2, PHACTR4, CT45A8, CT45A1,
EPB41L5, EXD1, ALG3, DAW1, TMEM33, KLC3, ANKRD54, CAMLG, COPS4, PCBP4, TEKT2, UPF1, LTA4H, OR2F1, ZNF429, RPS24, DNAJC15, NIPAL4, UGT8, ATP2C1, RBAK-RBAKDN, GOLPH3L, OR5T2, NUP85, MORC3,
CCDC9, NFATC2IP, TRRAP, BAG3, MAPK15, INCENP, ACKR4, CARD6, PAGE2B, FITM1, MT1E, FTMT, TIMM50, ZFYVE19, ZFC3H1, PLS1, DPY30, RDH13, NRSN1, POLR1E, DHTKD1, FAM81B, MAP3K4, SNRNP70, NAA40,
ABCC1, MCMBP, HIC2, SUMF1, ATG4C, LGALS9, SLC39A13, CDK15, RNF8, ATMIN, GABPA, SREBF2, RAB25, SH3RF2, ZNF614, ZNF551, MNS1, ARHGEF15, OR2W3, NPRL3, TNFSF12, GCSH, DSG3, AVEN, GSTM3,
GSTM5, GPR158, SLU7, CRB3, PRMT1, MPEG1, MRPL41, LCE1A, TSHB, TIMM22, PLEKHG1, TMEM14A, SF3B3, NDUFS1, ZRANB3, SPSB2, SPSB1, PTTG1, ATP6AP2, PCDHA2, MAGEB4, CMTM7, TAF6L, UTP23, TMEM236,
FSBP, DGUOK, ZNF771, NDUFC2, MIA, COG4, RBM45, ATF7IP, SMC5, PCCA, ARMCX5-GPRASP2, SCAMP1, CEP85, PELI2, BDKRB1, JADE1, SHQ1, STX19, SPIC, FAM149B1, GPX5, TUBGCP5, OR10H3, PLPP6, GPAT3,
H1-4, MINDY4, LY6G6F-LY6G6D, EEF1AKMT4, FHIP2B, CFAP91, SPMIP2, OR2K2, TRIML2, DRC7, PPP1R21, PCSK5, DYNC1I1, OR5J2, NMBR, LRRC37A3, UBA1, KIFC3, RWDD2A, NEIL1, GDAP2, MRPL17, SOD3, CR1L, SERPINA9,
RASGRP3, CSRNP3, NASP, PCDHGA8, CD53, UGT2B11, SMIM20, TBC1D19, TCTN2, SERPINB10, HSD17B11, NMT1, OR56A4, PLSCR3, CGRRF1, DHPS, MRPS27, STK11IP, SPATA32, FRS2, TAF1, TOPAZ1, TMEM154, LIMS1, POU3F4,
OR5AK2, OR2H2, PARP15, GPNMB, HSFY2, TCN1, DDX56, DNAH9, ADGRV1, UCHL3, LPA, AREG, NR2F1, NPL, UGCG, SLC39A10, GPR107, TMEM128, TBC1D22A, BRCA1, RAB26, GLRA3, RPL36, MITD1, KCNRG,
CORO1A, MYCT1, HBS1L, C1GALT1C1, MED18, NUDT9, KTN1, ABCF3, PSMC1, CCDC63, IFNAR2, ACVR1B, BTLA, IMPA2, SDR9C7, ADCK2, CARD16, KLRC4, CFHR2, IRF1, UGT2A2, OR2A12, PLCB1, MRPL30, SAMD15,
LRRC72, KDM4C, OR5M8, PPP2R2A, RDH8, KIF5C, COMMD6, HIP1R, SPRR2F, RAD17, FKBP7, USP8, BMPR1B, MAP3K20, MARCHF6, KAT14, MIGA1, SMIM40, H2BC9, CCN5, GARIN6, GLYATL1B, SCYGR8, SPMIP11, SLC71A2
